response to muscle activity
Rattus norvegicus, Gene Ontology annotations

Any process that results in a change in state or activity of a cell or an organism (in terms of movement, secretion, enzyme production, gene expression, etc.) as a result of a muscle activity stimulus.

Identifier: GO:0014850
Parent terms: is a response to activity
Child terms with annotated genes: response to muscle activity involved in regulation of muscle adaptation (7)
Aspect: biological process
Evidence codes: IBA biological aspect of ancestor; IDA direct assay; IEA electronic annotation; IEP expression pattern; ISO sequence orthology; ISS sequence or structural similarity

Genes annotated directly (54):
- Ryr1 (ryanodine receptor 1): involved in, IEP PMID:30465874; IEP PMID:30907990
- Musk (muscle associated receptor tyrosine kinase): involved in, IEP PMID:9698449
- Got2 (glutamic-oxaloacetic transaminase 2): involved in, IEP PMID:22028411
- Adss1 (adenylosuccinate synthase 1): involved in, IEP PMID:3777158
- Ppargc1a (PPARG coactivator 1 alpha): acts upstream of or within, ISO | involved in, IEP PMID:23462817; ISS; IEA; ISO
- Atp5pf (ATP synthase peripheral stalk subunit F6): involved in, IEP PMID:24719897
- Itga5 (integrin subunit alpha 5): involved in, IEA; ISO
- Akap5 (A-kinase anchoring protein 5): involved in, IEP PMID:12150937
- Akt1 (AKT serine/threonine kinase 1): involved in, IDA PMID:19574345
- Metrnl (meteorin-like, glial cell differentiation regulator): involved in, ISS; IEA; ISO
- Slc7a5 (solute carrier family 7 member 5): involved in, IEP PMID:24016666
- Nrg1 (neuregulin 1): involved in, IEP PMID:25820551
- Mir143 (microRNA 143): involved in, IEP PMID:21709209
- Fis1 (fission, mitochondrial 1): involved in, IEP PMID:24943897
- Mir762 (microRNA 762): involved in, IEA
- Mfn2 (mitofusin 2): involved in, IEP PMID:19716857; IEA
- Adam17 (ADAM metallopeptidase domain 17): involved in, IEP PMID:25820551
- Itgb1 (integrin subunit beta 1): involved in, ISO
- Abcg8 (ATP binding cassette subfamily G member 8): involved in, IEP PMID:23117815
- Grk2 (G protein-coupled receptor kinase 2): involved in, IEP PMID:23913704
- Fndc5 (fibronectin type III domain containing 5): involved in, ISS; IEA; ISO
- Akt2 (AKT serine/threonine kinase 2): involved in, IEP PMID:11809761
- Mtfp1 (mitochondrial fission process 1): involved in, IEP PMID:28135290
- Mfn1 (mitofusin 1): involved in, IEP PMID:19716857; IEP PMID:22573103; IEA
- Myog (myogenin): involved in, IEP PMID:15033961
- Capn3 (calpain 3): involved in, IDA PMID:19144634
- Ar (androgen receptor): involved in, IEP PMID:16286851
- Abcg5 (ATP binding cassette subfamily G member 5): involved in, IEP PMID:23117815
- Atp5f1a (ATP synthase F1 subunit alpha): involved in, IEP PMID:20483212
- Ryr2 (ryanodine receptor 2): involved in, IEA; ISO
- Erbb2 (erb-b2 receptor tyrosine kinase 2): involved in, IEP PMID:26892146
- Nfatc1 (nuclear factor of activated T-cells 1): involved in, IEP PMID:30907990
- Postn (periostin): involved in, IEP PMID:19620321
- Si (sucrase-isomaltase): involved in, IEP PMID:36329653
- Myh4 (myosin heavy chain 4): acts upstream of or within, ISO | involved in, IEP PMID:16179485
- Srd5a1 (steroid 5 alpha-reductase 1): involved in, IEP PMID:20045012
- Itga2 (integrin subunit alpha 2): involved in, IEP PMID:11934598
- Adsl (adenylosuccinate lyase): involved in, IEP PMID:3777158
- Mstn (myostatin): involved in, IEP PMID:15743390
- Mb (myoglobin): involved in, IDA PMID:25801957
- Slc38a2 (solute carrier family 38, member 2): involved in, IEP PMID:24016666
- Rbp4 (retinol binding protein 4): involved in, IEP PMID:27589346
- Perm1 (PPARGC1 and ESRR induced regulator, muscle 1): involved in, IBA; IEA; ISO
- Tomm20 (translocase of outer mitochondrial membrane 20): involved in, IEP PMID:9612226
- Mir27a (microRNA 27a): involved in, IEP PMID:21709209
- Fn1 (fibronectin 1): involved in, ISO
- Prkn (parkin RBR E3 ubiquitin protein ligase): involved in, IEP PMID:26678157
- Slc3a2 (solute carrier family 3 member 2): involved in, IEP PMID:24016666
- Npc1l1 (NPC1 like intracellular cholesterol transporter 1): involved in, IEP PMID:23117815
- Mir27b (microRNA 27b): involved in, IEP PMID:21709209
- Opa1 (OPA1, mitochondrial dynamin like GTPase): involved in, IEP PMID:28536949
- Timp3 (TIMP metallopeptidase inhibitor 3): involved in, IEP PMID:25820551
- Mir126a (microRNA 126a): involved in, IEP PMID:31991160
- Erbb4 (erb-b2 receptor tyrosine kinase 4): involved in, IEP PMID:25820551

Genes annotated directly: acts upstream of or within, ISO (8):
- Col6a1 (collagen type VI alpha 1 chain)
- Dag1 (dystroglycan 1)
- Herc1 (HECT and RLD domain containing E3 ubiquitin protein ligase family member 1)
- Hif1a (hypoxia inducible factor 1 subunit alpha)
- Mir21 (microRNA 21)
- Myh2 (myosin heavy chain 2)
- Prkaa2 (protein kinase AMP-activated catalytic subunit alpha 2)
- Tns2 (tensin 2)

Further genes annotated to more specific terms (6):
- Il10ra (interleukin 10 receptor subunit alpha)
- Srl (sarcalumenin)
- Agt (angiotensinogen)
- Selenon (selenoprotein N)
- Il10 (interleukin 10)
- Prkag3 (protein kinase AMP-activated non-catalytic subunit gamma 3)
